GPR137 IDG GPCR ARCHS4 coexpression
Homo sapiens, Enrichr library ARCHS4 IDG Coexp

Set type: genes whose expression correlates most with the named gene across public RNA-seq samples
Resource: http://amp.pharm.mssm.edu/archs4

Genes (299):
EVX2, SPPL2C, PODXL2, RP5-860F19.8, H1-7, ADAM6, GTSF1L, RHBDL1, SPATA20, PIP5K1C, SPATA31D5P, ATP6V0C, TP53I13, C10orf62, PCNX3, CPTP, MAPK8IP3, BEGAIN, SRRM5, CLK2P1, DPP7, H1-9P, PPDPF, FBF1, CFAP144P1,
ARHGAP35, TMEM184B, IQCF4P, UBE2U, TNP2, FBRS, PLPPR2, OFD1P7Y, PRM1, CCDC185, FNDC8, TMEM191A, GTF2IP12, SGSM2, STMN4, GOLGA6L2, MLLT1, PICK1, TRIM42, ACTL7B, CHD5, GDI1, EPN1, TAOK2, GAS2L1,
GOLGA6L7, TMEM63B, INTS1, RP11-91K8.4, SORBS3, TPPP2, ZMYND15, CATSPERZ, PRM2, TRIM17, SPATA31E1, PPP1R12C, RP11-1379J22.7, RP11-486O13.5, ZSWIM9, UBQLNL, TBC1D3G, C22orf46P, RANGAP1, DUSP21, SOX30, STPG3, AL121578.7, TMCO5B, AKT1S1,
SPZ1, TEX44, HOMER2P2, FNDC11, ANKRD53, HMGB1P31, AC005077.14, RP11-402G3.5, TXNDC2, ACTRT2, STMN3, U51561.1, CST13P, CCDC188, BTBD2, EVI5L, METRN, CCDC196, PRRC2A, CCDC187, TEX56P, ATXN7L3, CBY2, UBQLN3, PPP2R5B,
NICOL1, RP11-483E23.2, NSUN4, CALR3, ARHGDIA, CTD-2008P7.6, STRN4, DNAJC4, C20orf141, GARIN2, SH3GL3, RP11-798K23.3, SPATA31A1, PTOV1, GARIN1B, UBALD1, TBATA, KLC2, SPINDOC, LMNTD2, ANKRD30BP3, C16orf82, RNF148, ZFTRAF1, RP11-404K5.2,
DNAJB8, UBE2M, TSSK1B, WBP2, ACTL7A, NELFB, BOD1L2, PROCA1, VN1R32P, AGPAT1, PHF7, TESK1, FUNDC2P2, TMUB1, TSSK6, RP11-566K19.5, CCDC63, RP11-578F21.4, C3orf22, CH507-42P11.2, CAMSAP3, ZNF628, NEFHP1, CLPTM1, CAMTA2,
RERE, PHF1, KIF2B, SPEM1, IQCE, RP11-8L18.2, NPIPB4, GOLGA6L6, CORO1B, AJM1, SPATA31F1, RAB11B, C21orf140, TSKS, FBXW5, RTP5, TPD52L3, GARIN6, LZTS2, ZMIZ2, GOLGA6L5P, SMKR1, ZNF513, ZDHHC19, GARIN4,
SLC25A10, GOLGA6D, GOLGA6B, GRINA, GOLGA6C, SPTBN2, CCDC54, PRNT, GOLGA6L22, HDAC11, OXCT2, SCAF1, NUMA1, TTLL8, RGS22, GIT1, ANAPC2, ZFAND3, RP11-244K5.6, CDK11A, PTPA, SPEM2, RP11-613H2.1, MAPK3, TMCO5A,
SMCP, GOLGA6L10, SPATA3, TBC1D28, FSCB, ATN1, AC130709.1, PPP1R2C, FASTK, SH3GLB2, ETNK2, PCSK4, MAP2K2, GOLGA8F, CAPNS1, AKAP1, TMEM191C, HLA-F, CLPB, SPACA4, CCDC9, RAB1B, FAM219A, FAM238B, PRR30,
RP11-104H15.12, TNP1, MROH5, LRFN4, CAPZA3, LELP1, GIGYF2, RNF133, IZUMO4, RNF151, GOLGA6L3P, KIFC2, HOMER2P1, CSNK1G2, SCYL1, OR2H1, NPDC1, MARCHF10, BPIFA3, RP11-457D20.2, GOLGA6L17P, RP11-249L12.1, PGK2, CIMAP1D, RAB11FIP5,
GGN, RP11-100G15.12, DRICH1, AGAP3, TBC1D9B, SF3A2, SLC25A22, SDF4, FAM153A, ZBTB47, RP11-24M17.5, RP11-98J23.1, NT5C1B, VEGFB, SPATA31F2P, TSSK2, ACSBG2, TCP11, RP11-384K6.6, PRR7, ODF1, MS4A14, TEX38, RP11-632K20.6, GARIN3,
GOLGA2P6, ACKR5, MARK2, SPATA31D4, SPATC1, ODF2, RPSAP57, SHARPIN, REXO1, GTF2IP20, CRISP2, PRM3, SLC9A1, GNB2, DNAJB2, CARM1, CCDC136, UBL4B, PCYT2, LOXHD1, FAM187B, SLFNL1, GARIN5B, SPACA3
